Leukemia_Rodriguez-Caballero08_203
Homo sapiens, GeneSigDB

SuppTable1  Genes whose expression was found to significantly differ

Tissue: Leukemia
Study organism: Human
Platform: affy_U133Plus2
Source paper: PMID 18768393, SuppTable11

Genes (201):
ABCB7, ABI2, ABLIM2, ABO, ACP1, ACVR1C, ADAM9, AGPS, AKR1C2, AKR1C4, ALKBH1, ARFGEF1, ARPP19, ARTN, AUTS2, BCL11A, BIRC7, BOLA1, CACFD1, CACNA1I, CALD1, CAMK4, CCL17, CCND2, CCR2,
CDC37, CDC42BPG, CDS2, CITED2, CNGB1, COG1, COL7A1, COMMD5, CUL5, CXCR5, CYTH2, DBNL, DDC, DHPS, DLG1, DOP1A, DPYSL5, EGLN1, EHMT2-AS1, EI24, FAF1, FAIM2, FAM50A, FBXO22, FGF12,
FKBP4, FLT3LG, FTCD, GALNT9, GCC1, GGT1, GMCL1, GNG2, GPR39, GSPT1, GTF2F1, HCFC2, HIP1, HOXA10, HRG, HUNK, IDH2, IDH3G, IL2, IL27RA, IL36A, INPP5E, INSR, INTS1, INTS11,
ITSN2, KAT5, KCNG1, KLHL20, LAT2, LCMT1, LDB1, LDB3, LIN37, LONP1, LSM7, LSR, LYN, MACROH2A1, MALT1, MAP1A, MAP2K2, MAP4K2, MAPK1, MAPK14, MAST4, MED16, MED6, MEIS3, MIB2,
MIF, MLX, MMS19, MRPL2, MRPS18C, MTARC2, MUC3A, MUC4, MUC5AC, NANOG, NCBP1, NCOR1, NDUFS7, NDUFS8, NFIX, NNT, NRM, NSD2, NUDT1, NUDT16, NUDT21, OPRL1, OSBPL5, OXSM, P2RY4,
PACSIN1, PAIP2, PALLD, PAPPA, PBRM1, PDK3, PEX3, PGAP6, PHTF2, PIP4K2B, PMS2CL, POLR2I, POLRMT, PPM1G, PPOX, PPP1R3E, PREB, PRKD2, PRLR, PRRG1, PSD4, PSEN1, PTGER3, PTK2, RAB11FIP3,
RAB2A, RAB3GAP1, RAB40B, RAP2A, RHOF, RMDN3, RN7SK, ROPN1, RP11-271C24.3, RPP38, RTCA, SBF1, SDHB, SEPHS1, SERGEF, SIN3A, SKI, SLC25A11, SLC46A1, SLC6A15, SMG6, SMYD4, SNCG, SNX1, SORBS1,
SPAG8, STAB1, STK24, TAF12, TBCD, TCEA2, TEAD2, TEX22, TNFRSF25, TNS1, TP53RK, TPSAB1, TRIM29, TRPS1, TRRAP, TSLIG3C, TUBB4B, TUBD1, TWIST2, UBE2M, UBE4B, USP37, WDR33, XPO4, YIPF6,
ZNF423
